gamma-glutamylaminecyclotransferase activity
Gallus gallus, Gene Ontology annotations

Catalysis of the reaction: epsilon-(L-gamma-glutamyl)-L-lysine = L-lysine + 5-oxo-L-proline.

Identifier: GO:0061929
Parent terms: is a amidine-lyase activity
Aspect: molecular function
Evidence codes: IEA electronic annotation

Genes annotated directly (1):
- GGACT (gamma-glutamylamine cyclotransferase): enables, IEA
